GO term: apposition of dorsal and ventral imaginal disc-derived wing surfaces
Species: Drosophila melanogaster
Database: Gene Ontology annotations
Description: The coming together of the dorsal and ventral surfaces of the imaginal disc-derived wing during the conversion of a folded single layered wing disc to a flat bilayered wing.
Identifier: GO:0007475
Synonyms: apposition of dorsal and ventral wing surfaces
Parent terms: is a post-embryonic animal morphogenesis; part of imaginal disc-derived wing margin morphogenesis
Aspect: biological process
Evidence codes: IMP mutant phenotype; NAS non-traceable author statement

Genes annotated directly (18):
- Asx (Additional sex combs): involved in, IMP PMID:9136017
- blo (bloated): involved in, IMP PMID:9755209
- bs (blistered): involved in, IMP PMID:9136017
- by (blistery): involved in, IMP PMID:9136017
- Delta (delta): involved in, IMP PMID:9136017
- dpy (dumpy): involved in, IMP PMID:9136017
- how (held out wings): involved in, IMP PMID:9755209
- ics (icarus): involved in, IMP PMID:15596544
- if (inflated): involved in, NAS PMID:14519396
- Ilk (Integrin linked kinase): involved in, IMP PMID:11238456
- mam (mastermind): involved in, IMP PMID:9136017
- mew (multiple edematous wings): involved in, NAS PMID:14519396
- parvin (parvin): involved in, IMP PMID:22454516
- peng (penguin): involved in, IMP PMID:9136017
- pio (piopio): involved in, IMP PMID:9136017
- pot (papillote): involved in, IMP PMID:9755209
- rhea (rhea): involved in, IMP PMID:9136017
- stck (steamer duck): involved in, IMP PMID:9136017
